GO term: dATP catabolic process
Species: Sus scrofa
Database: Gene Ontology annotations
Description: The chemical reactions and pathways resulting in the breakdown of dATP, deoxyadenosine triphosphate (2'-deoxyadenosine 5'-triphosphate).
Identifier: GO:0046061
Synonyms: dATP breakdown; dATP catabolism; dATP degradation
Parent terms: is a purine deoxyribonucleotide catabolic process; is a deoxyribonucleoside triphosphate catabolic process; is a purine deoxyribonucleoside triphosphate catabolic process; is a dATP metabolic process
Aspect: biological process
Evidence codes: IEA electronic annotation

Genes annotated directly (1):
- SAMHD1 (SAM and HD domain containing deoxynucleoside triphosphate triphosphohydrolase 1): involved in, IEA
